Nkx6-1
Homo sapiens, Harmonizome dataset MotifMap Predicted Transcription Factor Targets

NK6 homeobox 1. In the pancreas, NKX6.1 is required for the development of beta cells and is a potent bifunctional transcription regulator that binds to AT-rich sequences within the promoter region of target genes Iype et al. (2004) [PubMed 15056733].[supplied by OMIM, Mar 2008] (NCBI Entrez Gene Database, 4825)

Set type: transcription factor
Association: target gene-transcription factor associations predicted using known transcription factor binding site motifs
Measurement: association by computational motif search

Genes (27):
ATP9B SAMD11 HYDIN WBP11P1 EFCAB6 SETD5 KIRREL3-AS2 PHF6 QTMAN EIF4G3 TCF4 HSD11B1 PRDM8 POU3F4 CNOT3 ESRG SS18 MIR9-2 TSHZ1 WWC3 SAP30L CCNC NTNG1 NEDD4L ATG4C
EFNA5 MARCKS
